Disease: Noonan syndrome-like disorder with loose anagen hair
Species: Caenorhabditis elegans
Database: Alliance of Genome Resources disease annotations
Description: A RASopathy that is characterized by macrocephaly, high forehead, wide-set eyes or hypertelorism, palpebral ptosis, and low-set and posteriorly rotated ears, pluckable, sparse, thin and slow-growing hair, frequent congenital heart defects, darkly pigmented skin with eczema or ichthyosis, short stature and developmental delay.
Identifier: DOID:0080691
Synonyms: Noonan-like syndrome with loose anagen hair
Parent terms: is a RASopathy; is a loose anagen hair syndrome; is a Noonan Like Syndrome
Child terms with annotated genes: Noonan syndrome-like disorder with loose anagen hair 1 (1); Noonan syndrome-like disorder with loose anagen hair 2 (1)
Evidence codes: IEA electronic annotation

Associated genes (1):
- soc-2 (Leucine-rich repeat protein soc-2): implicated via orthology, IEA based on SHOC2 (Hsa), shoc2 (Dre)

Further genes annotated to more specific terms (1):
gsp-1
